Compounds and their targets, DrugCentral
Organism: Chlamydia pneumoniae

minocycline: 30S ribosomal protein S4 (rpsD; pKa 6; unclassified)
minocycline: 30S ribosomal protein S9 (rpsI; pKa 5.756; unclassified)
